Organism: Homo sapiens
Source: Probes & Drugs

Targets (5):
- MMP2 (matrix metallopeptidase 2): biochemical pActivity 8.32
- ADAM17 (ADAM metallopeptidase domain 17): biochemical pActivity 8.31
- MMP1 (matrix metallopeptidase 1): biochemical pActivity 8.46
- TNF (tumor necrosis factor): biochemical pActivity 6.03
- MMP3 (matrix metallopeptidase 3): biochemical pActivity 7.88

Compound: PD129899
